Organism: Homo sapiens
Source: Gene Ontology annotations
Aspect: biological process
Evidence codes: IBA biological aspect of ancestor; IC inferred by curator; IDA direct assay; IEA electronic annotation; IGI genetic interaction; IMP mutant phenotype; ISS sequence or structural similarity; TAS traceable author statement

Genes annotated directly (52):
- EGR3 (early growth response 3): involved in, IMP (occurs in endothelial cell of umbilical vein) PMID:18059339
- ARNT (aryl hydrocarbon receptor nuclear translocator): involved in, IC PMID:8756616
- NRP2 (neuropilin 2): involved in, TAS PMID:21245381; IEA
- NR4A1 (nuclear receptor subfamily 4 group A member 1): involved in, IMP (occurs in endothelial cell of umbilical vein) PMID:18059339
- HIF1A (hypoxia inducible factor 1 subunit alpha): involved in, IC PMID:8756616
- NRP1 (neuropilin 1): involved in, TAS PMID:21245381; IEA
- PDGFB (platelet derived growth factor subunit B): involved in, IDA PMID:9685360
- TGFBR1 (transforming growth factor beta receptor 1): involved in, ISS
- HMGB2 (high mobility group box 2): involved in, IDA PMID:19811285
- F3 (coagulation factor III, tissue factor): involved in, IDA PMID:17898544
- STAT5A (signal transducer and activator of transcription 5A): involved in, IMP (part of cellular response to cytokine stimulus; occurs in blood vessel endothelial cell) PMID:20489169
- NRAS (NRAS proto-oncogene, GTPase): involved in, IMP (occurs in endothelial cell of umbilical vein) PMID:23619365
- TNFSF12 (TNF superfamily member 12): involved in, TAS PMID:14961121
- PRKD2 (protein kinase D2): involved in, IMP PMID:19001381; IGI with PRKD1 (occurs in endothelial cell of umbilical vein; part of positive regulation of angiogenesis) PMID:20497126; IEA
- AKT3 (AKT serine/threonine kinase 3): involved in, IMP (results in division of adult endothelial progenitor cell) PMID:25323119
- TEK (TEK receptor tyrosine kinase): involved in, TAS PMID:18425120
- FLT4 (fms related receptor tyrosine kinase 4): involved in, IMP PMID:11532940; IEA
- VASH2 (vasohibin 2): acts upstream of or within, IDA PMID:19204325
- CCL11 (C-C motif chemokine ligand 11): involved in, IDA PMID:19525930
- EGFL7 (EGF like domain multiple 7): acts upstream of or within, IMP PMID:20947685
- SIRT1 (sirtuin 1): involved in, IMP PMID:20203304
- CCL24 (C-C motif chemokine ligand 24): involved in, IDA PMID:19525930
- AGGF1 (angiogenic factor with G-patch and FHA domains 1): involved in, IDA PMID:14961121
- FGF2 (fibroblast growth factor 2): involved in, IDA (occurs in endothelial cell of umbilical vein) PMID:16756958; IMP (occurs in endothelial cell of umbilical vein) PMID:18059339; IDA (occurs in microvascular endothelial cell; occurs in retina; part of positive regulation of epithelial tube formation) PMID:31915155
- ECM1 (extracellular matrix protein 1): involved in, IDA PMID:11292659
- PPP1R16B (protein phosphatase 1 regulatory subunit 16B): involved in, IMP (occurs in glomerular endothelial cell) PMID:25007873
- ANG (angiogenin): involved in, IDA PMID:9122172; IDA PMID:9707554
- PROX1 (prospero homeobox 1): acts upstream of, IDA PMID:19210544
- MYDGF (myeloid derived growth factor): involved in, IDA PMID:25581518; IBA; IEA
- HTR2B (5-hydroxytryptamine receptor 2B): involved in, IMP PMID:19308295; IEA
- KDR (kinase insert domain receptor): involved in, IMP PMID:10022831; IMP PMID:11387210; IEA
- EGF (epidermal growth factor): involved in, IDA (occurs in microvascular endothelial cell; occurs in retina; part of positive regulation of epithelial tube formation) PMID:31915155
- CCL26 (C-C motif chemokine ligand 26): involved in, IDA PMID:19525930
- WNT5A (Wnt family member 5A): involved in, IMP PMID:17986384
- SEMA5A (semaphorin 5A): involved in, ISS
- PRKD1 (protein kinase D1): involved in, IGI with PRKD2 (occurs in endothelial cell of umbilical vein; part of positive regulation of angiogenesis) PMID:20497126; IEA
- ZNF580 (zinc finger protein 580): involved in, IDA PMID:20382120
- EMC10 (ER membrane protein complex subunit 10): involved in, IDA PMID:28931551
- ITGB3 (integrin subunit beta 3): involved in, IMP PMID:10022831
- SCG2 (secretogranin II): involved in, IDA PMID:14970115
- PRKCA (protein kinase C alpha): involved in, IMP PMID:11909826
- VEGFA (vascular endothelial growth factor A): acts upstream of or within, IDA PMID:12714610 | involved in, IDA PMID:10022831; IDA PMID:16489009; IDA PMID:18577655; IDA (occurs in endothelial cell of umbilical vein; part of positive regulation of angiogenesis) PMID:20497126; 4 more
- PIK3CD (phosphatidylinositol-4,5-bisphosphate 3-kinase catalytic subunit delta): involved in, IGI with EGF, FGF2, VEGFA (occurs in microvascular endothelial cell; occurs in retina; part of positive regulation of epithelial tube formation) PMID:31915155
- THBS4 (thrombospondin 4): involved in, IDA PMID:12952849
- PDCD6 (programmed cell death 6): involved in, IDA PMID:21893193
- VEGFB (vascular endothelial growth factor B): involved in, IDA PMID:11122379; IDA PMID:8637916
- CDH13 (cadherin 13): involved in, IMP PMID:15364621
- PLXNB3 (plexin B3): involved in, IMP PMID:19850054
- GDF2 (growth differentiation factor 2): involved in, IDA PMID:20406889; IBA; IEA
- LRG1 (leucine rich alpha-2-glycoprotein 1): acts upstream of, IMP (occurs in endothelial cell of umbilical vein) PMID:23868260
- PDCL3 (phosducin like 3): acts upstream of or within, IMP PMID:23792958
- AKT1 (AKT serine/threonine kinase 1): involved in, IMP PMID:19850054

Genes annotated directly: involved in, IEA (9):
- CYBA (cytochrome b-245 alpha chain)
- RICTOR (RPTOR independent companion of MTOR complex 2)
- BMP4 (bone morphogenetic protein 4)
- CCR3 (C-C motif chemokine receptor 3)
- BMP6 (bone morphogenetic protein 6)
- CXCL12 (C-X-C motif chemokine ligand 12)
- ACVRL1 (activin A receptor like type 1)
- RPTOR (regulatory associated protein of MTOR complex 1)
- IL10 (interleukin 10)

Complexes and other annotated entities (1):
- Vascular endothelial growth factor A complex: involved in, IDA PMID:31915155

Further genes annotated to more specific terms (38):
ADAM17, AGTR1, APELA, APLN, APLNR, FGFBP1, FGFR1, GATA2, GHRL, GHSR, HMGB1, HMOX1, ITGA4, JCAD, MDK, MIR101-1, MIR10A, MIR10B, MIR126, MIR130A, MIR132, MIR135B, MIR146A, MIR21, MIR23A,
MIR27A, MIR27B, MIR29A, MIR487B, MIR495, MIR499A, MIR503, MIRLET7B, NUS1, PDPK1, PLCG1, SIRT6, SP1

GO term: positive regulation of endothelial cell proliferation
Any process that activates or increases the rate or extent of endothelial cell proliferation.
Identifier: GO:0001938
Synonyms: up regulation of endothelial cell proliferation; up-regulation of endothelial cell proliferation; upregulation of endothelial cell proliferation
Parent terms: is a regulation of endothelial cell proliferation; is a positive regulation of epithelial cell proliferation
Regulates: positively regulates endothelial cell proliferation
Child terms with annotated genes: positive regulation of blood vessel endothelial cell proliferation involved in sprouting angiogenesis (23); positive regulation of vascular endothelial cell proliferation (23)
